Disease: Mendelian syndromes with cleft lip/palate
Species: Homo sapiens
Database: GenCC gene-disease validity submissions
Identifier: MONDO:0015335

Genes (1):
- AMOTL1 (angiomotin like 1): strong (autosomal dominant, PanelApp Australia) PMID:33026150 PMID:36751037
